# Elevated right atrial pressure

Organism: Homo sapiens
Source: Human Phenotype Ontology gene annotations

An abnormal increase in magnitude of the pressure in the right atrium.

Genes with this phenotype in their diseases (1):
- BMPR2 (bone morphogenetic protein receptor type 2): pulmonary hypertension, primary, 1 (OMIM:178600, very frequent)

Identifier: HP:0005168
Parent terms: is a Abnormal cardiac atrial physiology
